GO term: negative regulation of Wnt signaling pathway
Species: Bos taurus
Database: Gene Ontology annotations
Description: Any process that stops, prevents, or reduces the frequency, rate or extent of the Wnt signaling pathway.
Identifier: GO:0030178
Synonyms: down regulation of frizzled signaling pathway; down regulation of Wnt receptor signaling pathway; down-regulation of frizzled signaling pathway; down-regulation of Wnt receptor signaling pathway; downregulation of frizzled signaling pathway; downregulation of Wnt receptor signaling pathway
Parent terms: is a negative regulation of signal transduction; is a regulation of Wnt signaling pathway
Regulates: negatively regulates Wnt signaling pathway
Child terms with annotated genes: negative regulation of Wnt signaling pathway involved in heart development (1); Wnt receptor catabolic process (3); negative regulation of canonical Wnt signaling pathway (82); negative regulation of non-canonical Wnt signaling pathway (3)
Aspect: biological process
Evidence codes: IBA biological aspect of ancestor; IDA direct assay; IEA electronic annotation; ISS sequence or structural similarity

Genes annotated directly (7):
- TRABD2B (TraB domain containing 2B): involved in, IEA; IBA
- SFRP5 (secreted frizzled related protein 5): acts upstream of or within, IDA PMID:10072424 | involved in, IDA PMID:10072424
- FRZB (frizzled related protein): involved in, ISS; IEA
- RACK1 (receptor for activated C kinase 1): involved in, ISS
- APCDD1 (APC down-regulated 1): involved in, IEA; IBA
- CBY1 (chibby 1, beta catenin antagonist): involved in, IEA; IBA
- NXN (nucleoredoxin): involved in, ISS; IBA; IEA

Genes annotated directly: involved in, IEA (26):
A0AAF6ZDH4 APC APC2 APCDD1L AXIN1 AXIN2 CHD8 DACT1 DACT3 DKK1 DKK2 DKK3 DKK4 GRB10 HIC1 LZTS2 NKD1 NKD2 NLK NOTUM RNF43 SOSTDC1 SOX17 VGLL4 WWOX
ZNRF3

Genes annotated directly: involved in, IBA (4):
CTNNBIP1 C17H12orf43 SHISA2 SOST

Further genes annotated to more specific terms (65):
- TPBG (trophoblast glycoprotein)
- NPHP4 (nephrocystin 4)
- LATS2 (large tumor suppressor kinase 2)
- TMEM170B (transmembrane protein 170B)
- UBAC2 (UBA domain containing 2)
- LOC100138998 (casein kinase I)
- CDON (cell adhesion associated, oncogene regulated)
- SNAI2 (snail family transcriptional repressor 2)
- A0AAA9SKG6
- HDAC1 (histone deacetylase 1)
- TLE5 (TLE family member 5, transcriptional modulator)
- SHISA6 (shisa family member 6)
- LRP4 (LDL receptor related protein 4)
- TLE3 (TLE family member 3, transcriptional corepressor)
- AMER1 (APC membrane recruitment protein 1)
- PFDN5 (prefoldin subunit 5)
- SDHAF2 (succinate dehydrogenase complex assembly factor 2)
- TPBGL (trophoblast glycoprotein like)
- SOX10 (SRY-box transcription factor 10)
- MAD2L2 (mitotic arrest deficient 2 like 2)
- STK11 (serine/threonine kinase 11)
- GLI3 (GLI family zinc finger 3)
- ALPK2 (alpha kinase 2)
- JADE1 (jade family PHD finger 1)
- GSK3B (glycogen synthase kinase 3 beta)
- STK4 (serine/threonine kinase 4)
- CAV1 (caveolin 1)
- F1MH28
- PPP2CA (protein phosphatase 2 catalytic subunit alpha)
- TMEM64 (transmembrane protein 64)
- PTPRU (protein tyrosine phosphatase receptor type U)
- GREM1 (gremlin 1, DAN family BMP antagonist)
- STK3 (serine/threonine kinase 3)
- WNT5A (Wnt family member 5A)
- INVS (inversin)
- LOC613515 (casein kinase I)
- A0A3Q1MI36
- APOE (apolipoprotein E)
- RUVBL2 (RuvB like AAA ATPase 2)
- LIMD1 (LIM domain containing 1)
- LOC512869 (ring finger protein 213-like)
- SFRP4 (secreted frizzled related protein 4)
- TLE2 (TLE family member 2, transcriptional corepressor)
- FZD6 (frizzled class receptor 6)
- MEST (mesoderm specific transcript)
- CSNK1B (casein kinase I beta)
- PTPRO (protein tyrosine phosphatase receptor type O)
- NPHP3 (nephrocystin 3)
- MESP1 (mesoderm posterior bHLH transcription factor 1)
- GSK3A (glycogen synthase kinase 3 alpha)
- DRAXIN (dorsal inhibitory axon guidance protein)
- RNF215 (ring finger protein 215)
- LATS1 (large tumor suppressor kinase 1)
- TMEM88 (transmembrane protein 88)
- CSNK1A1 (casein kinase 1 alpha 1)
- TMEM278 (transmembrane protein 278)
- DAB2IP (DAB2 interacting protein)
- OTUD5 (OTU deubiquitinase 5)
- AMFR (autocrine motility factor receptor)
- TMEM131L (transmembrane 131 like)
- PRICKLE1 (prickle planar cell polarity protein 1)
- NHERF1 (NHERF family PDZ scaffold protein 1)
- FERMT1 (FERM domain containing kindlin 1)
- KCTD1 (potassium channel tetramerization domain containing 1)
- CYLD (CYLD lysine 63 deubiquitinase)
